Organism: Homo sapiens
Source: Human Phenotype Ontology gene annotations

Genes with this phenotype in their diseases (6):
- MAB21L2 (mab-21 like 2): colobomatous microphthalmia-rhizomelic dysplasia syndrome (OMIM:615877, 1/5)
- FREM1 (FRAS1 related extracellular matrix 1): Oculotrichoanal syndrome (ORPHA:2717, occasional); oculotrichoanal syndrome (OMIM:248450, 1/10)
- GRIP1 (glutamate receptor interacting protein 1): Fraser syndrome 3 (OMIM:617667, 2/3); Fraser syndrome (ORPHA:2052, very frequent)
- FREM2 (FRAS1 related extracellular matrix 2): Fraser syndrome 2 (OMIM:617666, 3/4); isolated cryptophthalmia (OMIM:123570); Fraser syndrome (ORPHA:2052, very frequent)
- TWIST2 (twist family bHLH transcription factor 2): ablepharon macrostomia syndrome (OMIM:200110); Ablepharon macrostomia syndrome (ORPHA:920, frequent)
- FRAS1 (Fraser extracellular matrix complex subunit 1): Fraser syndrome (ORPHA:2052, very frequent); Fraser syndrome 1 (OMIM:219000, 2/2)

Phenotype: Cryptophthalmos
Cryptophthalmos is a condition of total absence of eyelids and the skin of forehead is continuous with that of cheek, in which the eyeball is completely concealed by the skin, which is stretched over the orbital cavity.
Identifier: HP:0001126
Parent terms: is a Aplasia/Hypoplasia of the eyelid
